microRNA set: cellular response to hydroperoxide (GO:0071447)
Species: Mus musculus
Database: miEAA, GO Annotations indirect mature

microRNAs (40):
- mmu-miR-362-3p
- mmu-miR-467g
- mmu-miR-181a-5p
- mmu-miR-466p-5p
- mmu-miR-29a-3p
- mmu-miR-136-5p
- mmu-miR-1198-5p
- mmu-miR-466l-5p
- mmu-miR-760-5p
- mmu-miR-466e-5p
- mmu-miR-155-5p
- mmu-miR-30e-5p
- mmu-miR-26a-5p
- mmu-miR-1187
- mmu-miR-465a-5p
- mmu-miR-466k
- mmu-miR-5116
- mmu-miR-466i-5p
- mmu-miR-758-3p
- mmu-miR-34b-5p
- mmu-miR-467f
- mmu-miR-465b-5p
- mmu-miR-465c-5p
- mmu-miR-340-5p
- mmu-miR-20a-5p
- mmu-miR-297b-3p
- mmu-miR-329-3p
- mmu-miR-466a-3p
- mmu-miR-342-3p
- mmu-miR-129-5p
- mmu-miR-466a-5p
- mmu-miR-511-3p
- mmu-miR-17-5p
- mmu-miR-425-5p
- mmu-miR-466i-3p
- mmu-miR-669f-3p
- mmu-miR-466e-3p
- mmu-miR-201-5p
- mmu-miR-466d-5p
- mmu-miR-466d-3p
